# Oligodendrocyte, Brain, Pediatric ependymoma

Organism: Homo sapiens
Source: CellMarker 2.0
Tissue: Brain
Condition: Pediatric ependymoma

Marker genes (3):
- MBP (myelin basic protein): experiment (PMID 32663469)
- MOG (myelin oligodendrocyte glycoprotein): experiment (PMID 32663469)
- PLP1 (proteolipid protein 1): experiment (PMID 32663469)

Cell Ontology: CL:0000128
Papers: Single-Cell RNA-Seq Reveals Cellular Hierarchies and Impaired Developmental Trajectories in Pediatric Ependymoma. Cancer cell 2020 (PMID 32663469)
